Organism: Candida albicans SC5314
Source: Gene Ontology annotations
Aspect: molecular function
Evidence codes: IEA electronic annotation

Genes annotated directly (2):
- HST1 (histone deacetylase): enables, IEA
- RPD31 (histone deacetylase): enables, IEA

GO term: histone H3K9 deacetylase activity, hydrolytic mechanism
Catalysis of the reaction: histone H3 N6-acetyl-L-lysine (position 9) + H2O = histone H3 L-lysine (position 9) + acetate. This reaction represents the removal of an acetyl group from lysine at position 9 of the histone H3 protein.
Identifier: GO:0032129
Synonyms: histone deacetylase activity (H3-K9 specific); histone H3-K9 deacetylase activity
Parent terms: is a histone H3K deacetylase activity; is a histone deacetylase activity, hydrolytic mechanism
